microRNA set: ELOVL6
Species: Homo sapiens
Database: miEAA, miRTarBase mature

microRNAs (40):
- hsa-miR-615-3p
- hsa-miR-335-5p
- hsa-miR-4793-3p
- hsa-miR-3187-5p
- hsa-miR-7703
- hsa-miR-5189-5p
- hsa-miR-6867-5p
- hsa-miR-204-5p
- hsa-miR-4531
- hsa-miR-142-5p
- hsa-miR-766-3p
- hsa-miR-4434
- hsa-miR-6860
- hsa-miR-4252
- hsa-miR-548at-5p
- hsa-miR-1292-3p
- hsa-miR-541-5p
- hsa-miR-6818-5p
- hsa-miR-5703
- hsa-miR-147a
- hsa-miR-661
- hsa-miR-561-3p
- hsa-miR-6720-5p
- hsa-miR-26a-5p
- hsa-miR-612
- hsa-miR-92a-3p
- hsa-miR-211-5p
- hsa-miR-5590-3p
- hsa-miR-6849-3p
- hsa-miR-1285-3p
- hsa-miR-3117-5p
- hsa-miR-939-3p
- hsa-miR-451b
- hsa-miR-4516
- hsa-miR-3120-3p
- hsa-miR-6512-3p
- hsa-miR-106b-5p
- hsa-miR-218-5p
- hsa-miR-196a-3p
- hsa-miR-508-5p
